Organism: Homo sapiens
Source: Harmonizome dataset HMDB Metabolites of Enzymes
Set type: metabolite
Association: protein-metabolite associations by manual literature curation
Measurement: association by literature curation

Genes (34):
APOA1, APOA4, APOA5, APOB, APOC3, APOE, CD36, CEL, CES1, CETP, CPT1A, CPT1B, CPT2, DGAT1, DGAT2, LIPA, LIPC, LIPE, LIPF, LIPG, LPL, MGLL, MOGAT1, MOGAT2, MOGAT3,
MTTP, P4HB, PLB1, PNLIP, PNLIPRP1, PNLIPRP2, PNPLA3, PNPLA4, SLC27A1

Set: TG(16:0/18:2(9Z,12Z)/20:2n6)
Link: http://www.hmdb.ca/metabolites/HMDB44264
